Organism: Saccharomyces cerevisiae S288C
Source: Gene Ontology annotations
Aspect: molecular function
Evidence codes: IMP mutant phenotype

Genes annotated directly (1):
- GEX1 (glutathione exchanger): enables, IMP PMID:21490148

GO term: glutathione transmembrane transporter activity
Enables the transfer of glutathione, the tripeptide glutamylcysteinylglycine, from one side of a membrane to the other.
Identifier: GO:0034634
Parent terms: is a tripeptide transmembrane transporter activity; is a modified amino acid transmembrane transporter activity; is a sulfur compound transmembrane transporter activity
